SAMSN1
Homo sapiens, miEAA, NPInter mature

microRNAs (6):
- hsa-miR-129-2-3p
- hsa-miR-129-5p
- hsa-miR-379-3p
- hsa-miR-7-2-3p
- hsa-miR-758-3p
- hsa-miR-9-5p
